GO term: negative regulation of RNA polymerase II transcription preinitiation complex assembly
Species: Macaca mulatta
Database: Gene Ontology annotations
Description: Any process that stops, prevents, or reduces the frequency, rate or extent of RNA polymerase II transcriptional preinitiation complex assembly.
Identifier: GO:0017055
Synonyms: down regulation of RNA polymerase II transcriptional preinitiation complex assembly; down-regulation of RNA polymerase II transcriptional preinitiation complex assembly; downregulation of RNA polymerase II transcriptional preinitiation complex assembly; negative regulation of RNA polymerase II transcriptional pre-initiation complex assembly; negative regulation of RNA polymerase II transcriptional pre-initiation complex biosynthesis; negative regulation of RNA polymerase II transcriptional preinitiation complex assembly
Parent terms: is a negative regulation of protein-containing complex assembly; is a regulation of RNA polymerase II transcription preinitiation complex assembly; is a negative regulation of transcription initiation by RNA polymerase II
Regulates: negatively regulates RNA polymerase II preinitiation complex assembly
Aspect: biological process
Evidence codes: IEA electronic annotation

Genes annotated directly (1):
- THRA (thyroid hormone receptor alpha): involved in, IEA
